# Infant, Premature, Diseases

Organism: Homo sapiens
Source: Harmonizome dataset CTD Gene-Disease Associations
Set type: disease
Association: gene-disease associations by manual literature curation
Measurement: association by literature curation

Genes (93):
ACE VEGFA VCAM1 TNF BCL2 RELA PPARG IL6 CASP3 CCND1 NFKB1 FOS CCL2 COL1A1 CAT NOS2 BAX CEACAM1 TIMP1 IL10 SLC22A7 ABCB1 CXCL8 IL1B REN
RB1 NPPA FASLG EDN1 IGF1 CXCL10 SOD2 IL4 CCL3 GH1 UGT1A1 MMP13 GSTP1 GSK3B F3 CTNNB1 IGF1R ALB TGFB1 HIF1A TGFBR1 IL1A IL2 GDF15 JUN
UGT1A3 FGF2 PPARA AGT PARP1 XIAP UGT1A8 MSMO1 ABCG2 TAC1 TNFSF10 KCTD12 AKT1 BID PTGS2 PTGS1 FDFT1 LTBR CASP9 CDKN1A SLC22A9 SPARC GCLM CYP3A4 CASP2
PDGFRB TGFBR3 BCL2L1 THBS1 ABCC1 POMC NPPB ICAM1 KRT8 COL3A1 EDNRB GPX3 INSIG1 TP53 TGFB2 BIRC5 CASP8 NR3C1

Link: http://ctdbase.org/detail.go?type=disease&acc=MESH:D007235
